# posterior neural plate

Organism: Danio rerio
Source: Alliance of Genome Resources curated wild-type expression
Aspect: zebrafish anatomy

Posterior portion of the neural plate  that gives rise to the posterior neural keel.

Genes expressed here (8):
- btbd6a (BTB domain containing 6a): (Segmentation:1-4 somites, RNA in situ) PMID:20080956
- dla (deltaA): (Segmentation:1-4 somites, RNA in situ) PMID:19553285
- hes3 (hes family bHLH transcription factor 3): (Segmentation:1-4 somites, RNA in situ) PMID:19874812
- lfng (LFNG O-fucosylpeptide 3-beta-N-acetylglucosaminyltransferase): (Segmentation:1-4 somites, RNA in situ) PMID:19553285
- noto (notochord homeobox): (Segmentation:5-9 somites, RNA in situ) PMID:21610036
- notum1a (notum, palmitoleoyl-protein carboxylesterase a): (Gastrula:Bud, RNA in situ) PMID:22669824
- rarab (retinoic acid receptor, alpha b): (Segmentation:5-9 somites, RNA in situ) PMID:23990796
- spry1 (sprouty homolog 1, antagonist of FGF signaling (Drosophila)): (Segmentation:1-4 somites, RNA in situ) PMID:18729221

Further genes annotated to more specific terms (190):
kdm5bb etv4 sipa1l1 pou5f3 sema3fb cdx4 col18a1a acss1 map3k4 her4.2 cyp26b1 pax6a her4.5 scarb2a wnt4 sall4 btg1 ascl1b ddit4 tiparp meis2a cnp tfe3a irx1b im:7138733
gars1 badb zic3 pax6b rras2 im:7158479 ppp1r14ab azin1a zic6 rnpep tshz1 mpped2 vox rgmd cux2a ca8 etv5b sox11a efnb2a unc119b ccn1 meis3 dusp6 sb:cb288 hoxa2b
rap1b dbx1a stk40 eif4ebp3l elavl3 dusp2 hoxa3a egr2b fgf8a amotl2a zic2b sb:cb846 hoxd4a cntfr olig2 sb:cb793 meis2b otpb dnai4 skida1 irx5a sox13 crabp2b arhgef2a irx3a
tead1a nrp2b sox9a plekhh1 irx7 sulf2a hoxb1b tpm3 lin28ab zeb2a lbr wnt8b ebf2 raraa fgf3 rgma zic1 irx1a ackr3b cbfa2t2 rnd3a stra6 clic4 rgcc inka1b
irx4a sox1a sb:cb312 slc25a12 irx3b lima1a sfrp1a si:ch211-152c2.3 hes1 nkx2.2a hoxb2a dcc bdnf marcksl1a btg2 cxcr4b dbx1b fscn1a ccnjl uacab col7a1l mid1ip1l pax2a nisch ptgdsb.2
otx2a boc mafba epha4a entpd1 ephb4a egfl6 cyp26a1 lbx1b gbx1 dclk2a bicra zic5 twist1b hnf1ba olig4 sox3 zfp36l1a si:ch211-170d8.2 im:7142667 casz1 sp8b neo1a im:7159260 phlda1
dld im:7137339 zic4 efemp2b neurog1 im:7136505 sfrp5 dlst tpbg1b meis1b col15a1b serinc5 ext1a marveld1 sox21a gpd1b desma adarb1a nxn mnx2a spry4 hoxb1a lbx1a lmf2b osgn1
zic2a sp8a sox2 znf703 sema3d dact1 bckdk dlb sb:cb592 crabp2a shha pdzrn3b ndel1b nherf1a en2a

Identifier: ZFA:0007017
Parent terms: is a anatomical entity; is a portion of tissue; part of neural plate
Child terms with annotated genes: spinal cord neural plate (14); hindbrain neural plate (185)
